# alphav-beta3 integrin-PKCalpha complex (GO:0035866)

Organism: Homo sapiens
Source: miEAA, GO Annotations indirect mature

microRNAs (80):
- hsa-miR-214-5p
- hsa-miR-24-3p
- hsa-miR-6785-5p
- hsa-miR-30a-5p
- hsa-miR-887-5p
- hsa-miR-6842-3p
- hsa-miR-450a-1-3p
- hsa-let-7a-5p
- hsa-miR-6747-3p
- hsa-miR-585-3p
- hsa-miR-196a-5p
- hsa-miR-6821-5p
- hsa-miR-30c-2-3p
- hsa-miR-4486
- hsa-miR-486-3p
- hsa-miR-6089
- hsa-miR-449b-5p
- hsa-miR-92b-3p
- hsa-miR-34c-5p
- hsa-miR-449a
- hsa-miR-7977
- hsa-miR-6513-5p
- hsa-miR-6811-3p
- hsa-miR-30c-5p
- hsa-miR-1268b
- hsa-miR-6883-5p
- hsa-miR-4728-5p
- hsa-miR-5693
- hsa-miR-383-3p
- hsa-miR-32-5p
- hsa-miR-4430
- hsa-miR-6780a-5p
- hsa-miR-6799-5p
- hsa-let-7c-5p
- hsa-miR-192-5p
- hsa-miR-215-5p
- hsa-miR-1268a
- hsa-miR-218-5p
- hsa-miR-338-3p
- hsa-miR-30c-1-3p
- hsa-miR-3122
- hsa-miR-98-5p
- hsa-miR-149-3p
- hsa-miR-647
- hsa-miR-548c-3p
- hsa-miR-30b-3p
- hsa-miR-660-3p
- hsa-miR-375-3p
- hsa-miR-34a-5p
- hsa-miR-6847-3p
- hsa-miR-4722-3p
- hsa-miR-6828-5p
- hsa-miR-6779-5p
- hsa-miR-150-5p
- hsa-miR-6788-5p
- hsa-miR-5787
- hsa-miR-3652
- hsa-miR-5193
- hsa-miR-4284
- hsa-miR-193b-3p
- hsa-miR-5196-3p
- hsa-miR-1976
- hsa-miR-3689a-3p
- hsa-miR-6727-3p
- hsa-miR-320a-3p
- hsa-miR-203a-3p
- hsa-miR-124-3p
- hsa-miR-7106-5p
- hsa-miR-1273h-5p
- hsa-miR-92a-3p
- hsa-miR-3913-5p
- hsa-miR-3689b-3p
- hsa-miR-4505
- hsa-miR-17-3p
- hsa-miR-371b-5p
- hsa-miR-6514-3p
- hsa-miR-142-3p
- hsa-miR-204-5p
- hsa-miR-505-3p
- hsa-miR-3689c
